Organism: Homo sapiens
Source: MSigDB 2026.2.Hs, GO biological process

Members (27):
- ACE (angiotensin I converting enzyme)
- ACE2 (angiotensin converting enzyme 2)
- AGT (angiotensinogen)
- AGTR1 (angiotensin II receptor type 1)
- AGTR2 (angiotensin II receptor type 2)
- ANPEP (alanyl aminopeptidase, membrane)
- ATP6AP2 (ATPase H+ transporting accessory protein 2)
- CMA1 (chymase 1)
- CPA3 (carboxypeptidase A3)
- CTSG (cathepsin G)
- CTSZ (cathepsin Z)
- CYBA (cytochrome b-245 alpha chain)
- EDNRB (endothelin receptor type B)
- ENPEP (glutamyl aminopeptidase)
- F2R (coagulation factor II thrombin receptor)
- F2RL1 (F2R like trypsin receptor 1)
- MME (membrane metalloendopeptidase)
- MRGPRD (MAS related GPR family member D)
- OR51E2 (olfactory receptor family 51 subfamily E member 2)
- PCSK5 (proprotein convertase subtilisin/kexin type 5)
- PDE1C (phosphodiesterase 1C)
- PIEZO2 (piezo type mechanosensitive ion channel component 2)
- PRCP (prolylcarboxypeptidase)
- PREP (prolyl endopeptidase)
- REN (renin)
- SERPINF2 (serpin family F member 2)
- TACR1 (tachykinin receptor 1)

Gene list: GOBP_REGULATION_OF_SYSTEMIC_ARTERIAL_BLOOD_PRESSURE_BY_RENIN_ANGIOTENSIN
regulation of systemic arterial blood pressure by renin-angiotensin
Exact source: GO:0003081
